# Rela

Organism: Mus musculus
Source: miEAA, TransmiR Transcription factors precursor

microRNAs (486):
mmu-mir-7031 mmu-mir-6963 mmu-mir-12192 mmu-mir-1839 mmu-mir-27a mmu-mir-7688 mmu-mir-7078 mmu-mir-6930 mmu-mir-92b mmu-mir-1932 mmu-mir-6922 mmu-mir-7021 mmu-mir-12186 mmu-mir-3473c mmu-mir-103-1 mmu-mir-6998 mmu-mir-331 mmu-mir-5125 mmu-mir-6972 mmu-mir-6979 mmu-mir-5622 mmu-mir-7044 mmu-mir-3095 mmu-mir-6967-1 mmu-mir-330
mmu-mir-7237 mmu-mir-7061 mmu-mir-1981 mmu-mir-7046 mmu-mir-6541 mmu-mir-199a-2 mmu-mir-6994 mmu-mir-6539 mmu-mir-7672 mmu-mir-484 mmu-mir-124-1 mmu-mir-7212 mmu-mir-466q mmu-mir-6897 mmu-mir-8118 mmu-mir-700 mmu-mir-7080 mmu-mir-7013 mmu-let-7c-1 mmu-mir-9768 mmu-mir-3103 mmu-mir-6997 mmu-mir-1970c mmu-mir-7032 mmu-mir-6976
mmu-mir-12191 mmu-mir-142b mmu-mir-6407 mmu-mir-3569 mmu-mir-7030 mmu-mir-6911 mmu-mir-18a mmu-mir-6912 mmu-mir-1893 mmu-let-7i mmu-mir-5627 mmu-mir-21a mmu-mir-29c mmu-mir-7649 mmu-mir-142a mmu-mir-8112 mmu-mir-5620 mmu-mir-6769b mmu-mir-5134 mmu-mir-194-2 mmu-mir-7674 mmu-mir-6971 mmu-mir-374c mmu-mir-5135 mmu-mir-8095
mmu-mir-7009 mmu-mir-3087 mmu-mir-20a mmu-mir-7057 mmu-mir-6981 mmu-mir-3062 mmu-mir-8097 mmu-mir-101b mmu-mir-16-1 mmu-mir-195a mmu-mir-1843a mmu-mir-6537 mmu-mir-7033 mmu-mir-3473f mmu-mir-7669 mmu-mir-7670 mmu-mir-7087 mmu-mir-5116 mmu-mir-5619 mmu-mir-219c mmu-mir-6900 mmu-mir-5101 mmu-mir-7656 mmu-mir-1936 mmu-mir-125b-2
mmu-mir-6400 mmu-mir-151 mmu-mir-6965 mmu-mir-7038 mmu-mir-6947 mmu-mir-6392 mmu-mir-3083b mmu-mir-19b-1 mmu-mir-7082 mmu-mir-505 mmu-mir-8092 mmu-mir-6986 mmu-mir-7045 mmu-mir-7001 mmu-mir-7063 mmu-mir-1970b mmu-mir-7657 mmu-mir-6993 mmu-mir-135b mmu-mir-7042 mmu-mir-125a mmu-mir-99a mmu-mir-6956 mmu-mir-12180 mmu-mir-96
mmu-mir-181a-1 mmu-mir-9769 mmu-mir-1931 mmu-mir-26b mmu-mir-7047 mmu-mir-5113 mmu-mir-214 mmu-mir-374b mmu-mir-7023 mmu-mir-1960 mmu-mir-546 mmu-mir-3109 mmu-mir-1904 mmu-mir-3100 mmu-mir-6951 mmu-mir-7041 mmu-mir-7679 mmu-mir-3064 mmu-mir-7663 mmu-mir-6905 mmu-mir-688 mmu-mir-664 mmu-mir-7074 mmu-mir-6914 mmu-mir-7073
mmu-mir-497b mmu-mir-7655 mmu-mir-99b mmu-mir-3084-2 mmu-mir-7043 mmu-mir-7081 mmu-mir-7048 mmu-mir-8111 mmu-mir-2861 mmu-mir-466j mmu-mir-7658 mmu-mir-6944 mmu-mir-7667 mmu-mir-12197 mmu-mir-6964 mmu-mir-677 mmu-mir-29b-2 mmu-mir-223 mmu-mir-1198 mmu-mir-3084-1 mmu-mir-486a mmu-mir-1249 mmu-mir-6927 mmu-mir-6967-2 mmu-mir-7020
mmu-mir-103-2 mmu-mir-6960 mmu-mir-5615-1 mmu-mir-146a mmu-mir-7666 mmu-mir-23b mmu-mir-7027 mmu-mir-12188 mmu-mir-7226 mmu-mir-7025 mmu-mir-1271 mmu-mir-342 mmu-mir-26a-2 mmu-mir-761 mmu-mir-7652 mmu-mir-7235 mmu-mir-3960 mmu-mir-7019 mmu-mir-15b mmu-mir-16-2 mmu-mir-3089 mmu-mir-762 mmu-mir-1306 mmu-mir-129b mmu-mir-3102
mmu-mir-7024 mmu-mir-7028 mmu-mir-6374 mmu-mir-3473e mmu-mir-1191b mmu-mir-7653 mmu-mir-155 mmu-mir-704 mmu-mir-7683 mmu-mir-6938 mmu-mir-6376 mmu-mir-1950 mmu-let-7g mmu-mir-12196 mmu-mir-3618 mmu-mir-6353 mmu-mir-5107 mmu-mir-6984 mmu-mir-28a mmu-mir-511 mmu-mir-6916 mmu-mir-7233 mmu-mir-338 mmu-mir-6391 mmu-mir-6987
mmu-mir-3093 mmu-mir-1933 mmu-mir-3547 mmu-mir-705 mmu-mir-6977 mmu-mir-12187 mmu-mir-32 mmu-mir-6983 mmu-mir-7016 mmu-mir-686 mmu-let-7e mmu-mir-3057 mmu-mir-687 mmu-mir-7119 mmu-mir-8120 mmu-mir-5104b mmu-mir-5123 mmu-mir-7089 mmu-mir-6920 mmu-mir-182 mmu-mir-8101 mmu-mir-24-1 mmu-mir-6939 mmu-mir-22 mmu-mir-1948
mmu-mir-3971 mmu-mir-6970 mmu-mir-7220 mmu-mir-719 mmu-mir-706 mmu-mir-29a mmu-mir-598 mmu-mir-5104 mmu-mir-5617 mmu-mir-6361 mmu-mir-101c mmu-mir-497a mmu-mir-7227 mmu-mir-5046 mmu-mir-1b mmu-mir-7054 mmu-mir-1942 mmu-mir-3108 mmu-mir-12183 mmu-mir-8108 mmu-mir-7034 mmu-mir-5103 mmu-mir-6933 mmu-mir-5098 mmu-mir-1943
mmu-mir-1963 mmu-mir-6904 mmu-mir-6903 mmu-mir-670 mmu-mir-3112 mmu-mir-6990 mmu-mir-5136 mmu-mir-8119 mmu-mir-7056 mmu-mir-3473g mmu-mir-6999 mmu-mir-191 mmu-mir-7231 mmu-mir-5130 mmu-mir-7002 mmu-mir-8096 mmu-mir-3097 mmu-mir-31 mmu-mir-7068 mmu-mir-7051 mmu-mir-3091 mmu-mir-6974 mmu-mir-1955 mmu-mir-7052 mmu-mir-5623
mmu-mir-107 mmu-mir-129-1 mmu-mir-1956 mmu-mir-7012 mmu-mir-33 mmu-mir-219a-1 mmu-mir-574 mmu-mir-5625 mmu-mir-7040 mmu-mir-6992 mmu-mir-7050 mmu-mir-6954 mmu-mir-1903 mmu-mir-3086 mmu-mir-7661 mmu-mir-7a-1 mmu-mir-7014 mmu-mir-8090 mmu-mir-421 mmu-mir-12189 mmu-mir-671 mmu-mir-7039 mmu-mir-1938 mmu-mir-7659 mmu-mir-3075
mmu-mir-697 mmu-mir-210 mmu-mir-148a mmu-mir-698 mmu-mir-6907 mmu-mir-7060 mmu-mir-6921 mmu-mir-9-1 mmu-mir-30e mmu-mir-12201 mmu-mir-6908 mmu-mir-8105 mmu-mir-1199 mmu-mir-6945 mmu-mir-8102 mmu-mir-744 mmu-mir-6973a mmu-mir-496b mmu-mir-6932 mmu-mir-6978 mmu-mir-181b-1 mmu-mir-7687 mmu-mir-7677 mmu-mir-8107 mmu-mir-146b
mmu-mir-17 mmu-mir-7059 mmu-mir-3066 mmu-mir-1668 mmu-mir-709 mmu-mir-92a-1 mmu-mir-1945 mmu-mir-6928 mmu-mir-29b-1 mmu-mir-7036b mmu-mir-7115 mmu-mir-6996 mmu-mir-7008 mmu-mir-1929 mmu-mir-7085 mmu-mir-7064 mmu-mir-6958 mmu-mir-7678 mmu-mir-7651 mmu-mir-6915 mmu-mir-186 mmu-mir-8098 mmu-mir-6898 mmu-mir-7665 mmu-mir-7026
mmu-mir-6236 mmu-mir-5129 mmu-mir-128-1 mmu-mir-6925 mmu-mir-5616 mmu-mir-207 mmu-mir-6418 mmu-mir-3101 mmu-mir-5618 mmu-mir-5128 mmu-mir-3092 mmu-mir-7676-1 mmu-mir-12185 mmu-mir-6953 mmu-mir-30c-1 mmu-mir-7088 mmu-mir-15a mmu-mir-1291 mmu-mir-1964 mmu-mir-6399 mmu-mir-7065 mmu-mir-7213 mmu-mir-5615-2 mmu-mir-7675 mmu-mir-1927
mmu-mir-1967 mmu-mir-3063 mmu-mir-7086 mmu-mir-491 mmu-mir-7682 mmu-mir-23a mmu-mir-100 mmu-mir-3077 mmu-mir-140 mmu-mir-7084 mmu-mir-7077 mmu-mir-124-3 mmu-mir-1894 mmu-mir-8094 mmu-mir-148b mmu-mir-6980 mmu-mir-6955 mmu-mir-12193 mmu-mir-6948 mmu-mir-6896 mmu-mir-6995 mmu-mir-6386 mmu-mir-7011 mmu-mir-3088 mmu-mir-1958
mmu-mir-693 mmu-mir-449a mmu-mir-678 mmu-mir-7053 mmu-mir-6952 mmu-mir-27b mmu-mir-7022 mmu-mir-5122 mmu-mir-320 mmu-mir-192 mmu-mir-7015 mmu-mir-6957 mmu-mir-26a-1 mmu-mir-877 mmu-mir-6975 mmu-mir-7671 mmu-mir-6989 mmu-mir-1946b mmu-mir-449c mmu-mir-6961 mmu-mir-6968 mmu-mir-183 mmu-mir-1934 mmu-mir-150 mmu-mir-24-2
mmu-mir-6962 mmu-mir-139 mmu-mir-193a mmu-mir-5131 mmu-mir-7058 mmu-mir-1902 mmu-mir-101a mmu-mir-449b mmu-mir-7075 mmu-mir-340 mmu-mir-8115 mmu-mir-7079 mmu-mir-1843b mmu-mir-7676-2 mmu-mir-1192 mmu-mir-378a mmu-mir-6913 mmu-mir-6959 mmu-mir-425 mmu-mir-7083 mmu-mir-19a mmu-mir-3473d mmu-mir-3094 mmu-mir-1954 mmu-mir-375
mmu-mir-12202 mmu-mir-1982 mmu-mir-326 mmu-mir-7118 mmu-mir-7090 mmu-mir-3061 mmu-mir-7093 mmu-mir-8113 mmu-mir-7017 mmu-mir-34a mmu-mir-6546
